Organism: Homo sapiens
Source: CellMarker 2.0
Tissue: Bladder
Condition: Bladder Cancer

Marker genes (2):
- ALDH1A1 (aldehyde dehydrogenase 1 family member A1): experiment (PMID 34526362)
- CD44 (CD44 molecule (IN blood group)): experiment (PMID 34526362)

Cell type: Cancer cell, Bladder, Bladder Cancer
Cell Ontology: CL:0001064
Papers: Clinical cancer research : an official journal of the American Association for Cancer Research. Clinical cancer research : an official journal of the American Association for 2021 (PMID 34526362)
